# common variable immunodeficiency 12

Organism: Rattus norvegicus
Source: Rat Genome Database disease ontology annotations
Evidence codes: ISO sequence orthology

A common variable immunodeficiency that is characterized by recurrent infections and associated with hypogammaglobulinemia and that has material basis in heterozygous mutation in the NFKB1 gene on chromosome 4q24.

Genes annotated directly (2):
- Nfkb1 (nuclear factor kappa B subunit 1): ISO from OMIM; ISO from ClinVar PMID:16199547
- Nfkbid (NFKB inhibitor delta): ISO from ClinVar

Identifier: DOID:0081154
Synonyms: CVID12; NFKB1 deficiency; NFKB1-RELATED CONDITION; NFKB1-RELATED DISORDERS
Parent terms: is a autosomal dominant disease; is a common variable immunodeficiency
